# ROCK1 (Rho associated coiled-coil containing protein kinase 1)

Organism: Homo sapiens
Source: PTMsigDB
Category: kinase substrate sites curated by PhosphoSitePlus

Substrates and sites (34):
- ADD1 (adducin 1): T445; T480
- NR3C1 (nuclear receptor subfamily 3 group C member 1): T519; S617
- RND3 (Rho family GTPase 3): S11; S218; S7; S240
- P68431: S10; S28
- ARHGAP19 (Rho GTPase activating protein 19): S422
- PTK2 (protein tyrosine kinase 2): S732
- MYL12B (myosin light chain 12B): S20; T19
- DES (desmin): T17; S60; T76; T77; S12
- EZR (ezrin): T567
- SLC9A1 (solute carrier family 9 member A1): T653
- ARHGAP24 (Rho GTPase activating protein 24): S391; T452; S437; S415; S413; S402
- MARCKS (myristoylated alanine rich protein kinase C substrate): S159
- KCNK3 (potassium two pore domain channel subfamily K member 3): S336; S393
- DAPK3 (death associated protein kinase 3): T265; T299
- PFN1 (profilin 1): S138
- SOX9 (SRY-box transcription factor 9): S181
- MYL9 (myosin light chain 9): T19; S20
- LIMK2 (LIM domain kinase 2): T505
- RDX (radixin): T564
- AQP2 (aquaporin 2): T269
- VIM (vimentin): S72
- ARHGAP35 (Rho GTPase activating protein 35): T1173; S1236; S1174; S1150; T1226
- LIMK1 (LIM domain kinase 1): T508
- PPP1R12A (protein phosphatase 1 regulatory subunit 12A): T853; T696; S852
- PPP1R12B (protein phosphatase 1 regulatory subunit 12B): T646
- GFAP (glial fibrillary acidic protein): S38; S13; T7
- MAPK8IP3 (mitogen-activated protein kinase 8 interacting protein 3): S365; S314; S364
- PRMT5 (protein arginine methyltransferase 5): T80
- PTEN (phosphatase and tensin homolog): S229; T232
- DPYSL2 (dihydropyrimidinase like 2): T555
- SCRIB (scribble planar cell polarity protein): S1508; S1378
- PAWR (pro-apoptotic WT1 regulator): T163
- MSN (moesin): T558
- FHOD1 (formin homology 2 domain containing 1): S1137; T1141; S1131
